Gene set: Congenital diaphragmatic hernia ORPHA:2140
Species: Homo sapiens
Database: Enrichr library Orphanet Augmented 2021
Set type: genes associated with a disease
Resource: http://www.orphadata.org/

Genes (102):
ADAMTS1, ADAMTSL1, ADCY6, AMOTL2, ANTXR1, ARHGAP29, BCAR1, BMPER, CACNA2D1, CALD1, CAP2, CAV2, CAVIN1, CCN1, CCN2, CDC42BPA, CHST3, COL12A1, COL4A1, COL4A2, COL5A1, DDAH1, DLC1, EDNRA, EFEMP1,
EGFR, EHD2, ENAH, FAM114A1, FAT1, FAT4, FBN1, FERMT2, FKBP10, FKBP9, FLNC, FN1, FSTL1, FZD4, GATA6, GNG12, GPX8, HSPB8, HSPG2, JCAD, KANK2, KIRREL1, LAMA4, LAMB1, LAMB2,
LIFR, LMOD1, LOX, LRIG3, LTBP1, MAGI1, MAP1B, MECOM, MID1, MPDZ, NCKAP1, NFIB, NR2F1, NR2F2, NTN4, NUAK1, PARD3B, PARVA, PHLDB1, PLOD2, PLS3, PLSCR4, PPFIBP1, PPIC, PRKG1,
PRRG1, PTPN14, PTPN21, RAI14, RBFOX2, RHOBTB3, SCARA3, SH3D19, SLIT2, SNAI2, SRPX, SRPX2, SVEP1, SYDE1, TANC1, TBX18, TBX3, TEAD1, THSD4, TJP1, TNS2, TPM1, UACA, VEGFC, WWTR1,
YAP1, ZFPM2
